Organism: Saccharomyces cerevisiae S288C
Source: Gene Ontology annotations
Aspect: biological process
Evidence codes: IBA biological aspect of ancestor; IDA direct assay; IEA electronic annotation; RCA reviewed computational analysis

Genes annotated directly (8):
- BTS1 (farnesyltranstransferase): involved in, IEA; IBA
- COQ1 (trans-hexaprenyltranstransferase): involved in, IEA; IBA
- COQ2 (4-hydroxybenzoate octaprenyltransferase): involved in, IEA
- ERG10 (acetyl-CoA C-acetyltransferase): involved in, RCA
- ERG20 (bifunctional (2E,6E)-farnesyl diphosphate synthase/dimethylallyltranstransferase): involved in, IDA PMID:2681213; IEA
- ERG8 (phosphomevalonate kinase): involved in, RCA
- HMG1 (hydroxymethylglutaryl-CoA reductase (NADPH) HMG1): involved in, IEA; IBA; RCA
- HMG2 (hydroxymethylglutaryl-CoA reductase (NADPH) HMG2): involved in, IEA; IBA; RCA

Genes annotated directly: involved in, IEA; RCA (4):
ERG13, MVD1, ERG12, IDI1

Further genes annotated to more specific terms (9):
ERG9, DPM2, SEC53, RER2, ERG7, ERG1, YPL062W, SRT1, DPM1

GO term: isoprenoid biosynthetic process
The chemical reactions and pathways resulting in the formation of an isoprenoid compound, isoprene (2-methylbuta-1,3-diene) or compounds containing or derived from linked isoprene (3-methyl-2-butenylene) residues.
Identifier: GO:0008299
Synonyms: isoprenoid anabolism; isoprenoid biosynthesis; isoprenoid formation; isoprenoid synthesis
Parent terms: is a isoprenoid metabolic process; is a lipid biosynthetic process
Child terms with annotated genes: isopentenyl diphosphate biosynthetic process (4); polyprenol biosynthetic process (2); terpenoid biosynthetic process (10)
